sickle cell disease
Xenopus tropicalis, Alliance of Genome Resources disease annotations

A blood protein disease that is characterized by chronic hemolytic anemia and intermittent vaso-occlusive events that result in tissue ischemia leading to acute and chronic pain as well as organ damage that can affect any organ system, resulting from the replacement of one of the beta-globin subunits in hemoglobin with atypical hemoglobin molecules called hemoglobin S which can distort red blood cells into a sickle or crescent shape. Sickle cell disease subtypes should include a detailed genotypic description for the hemoglobin molecules (e.g., Hb S/S, Hb S/C, Hb S/β0-thalassemia).

Identifier: DOID:0081445
Synonyms: HB SS DISEASE; sickle cell diseases; sickle cell disorder; sickle cell disorders
Parent terms: is a hemoglobinopathy; is a blood protein disease
Child terms with annotated genes: sickle cell anemia (44)
Evidence codes: IEA electronic annotation

Associated genes (5):
- XB5745823 (uncharacterized XB5745823): implicated via orthology, IEA based on HBB (Hsa)
- LOC101735171 (hemoglobin subunit beta-2): implicated via orthology, IEA based on HBB (Hsa)
- hbe1.2 (hemoglobin subunit epsilon gene 2): implicated via orthology, IEA based on HBB (Hsa)
- hbe1 (hemoglobin subunit epsilon 1): implicated via orthology, IEA based on HBB (Hsa)
- hbg2 (hemoglobin subunit gamma 2): implicated via orthology, IEA based on HBB (Hsa)

Further genes annotated to more specific terms (39):
gch1, cttn, gstt1, LOC100497762, gpx1, f3, LOC100491968, hmox1, tnf, alad, LOC100492966, f2, apob, pecam1, hbg1, cd40lg, mhc2-dab, nos3, LOC100497914, vegfb, LOC108646250, cd36, LOC100495918, vegfa, hba1,
gstm1, hk1, LOC101734099, LOC100492134, mbl2, c3, pon2, cfb, mthfr, tgfb1, bcl11a, hmbs, cd36l, slc4a1
